Relations of Homo sapiens RAD51D in curated interaction databases, through Pathway Commons

RAD51D interacts with ACOT7 (BioGRID) [PMID 33961781]; AMOTL2 (IntAct/BioGRID) [PMID 21516116, 25416956, 25910212, 31515488, 32296183]; ANXA3 (IntAct/BioGRID) [PMID 34591612]; ARAF (IntAct/BioGRID) [PMID 34591612]; ARL4C (IntAct/BioGRID) [PMID 28514442, 33961781]; ATP2C1 (IntAct/BioGRID) [PMID 34591612]; ATR (DIP) [PMID 24005329]; BLM (IntAct/BioGRID/HPRD) [PMID 12975363]; BRIP1 (IntAct/BioGRID) [PMID 28514442]; C1orf94 (IntAct/BioGRID) [PMID 25416956, 25910212]; CCDC33 (IntAct/BioGRID) [PMID 25910212, 32296183]; CCL22 (IntAct/BioGRID) [PMID 28514442, 33961781]; CCNL1 (IntAct/BioGRID) [PMID 32296183]; CEP57L1 (IntAct/BioGRID) [PMID 25416956, 25910212]; DCD (IntAct/BioGRID) [PMID 17353931]; DKKL1 (IntAct/BioGRID) [PMID 28514442, 33961781]; EFHC2 (IntAct/BioGRID) [PMID 25910212]; EFHD2 (IntAct) [PMID 16710300]; ELOA2 (BioGRID) [PMID 33961781]; FANCA (BioGRID) [PMID 28215707]; FANCD2 (DIP) [PMID 24005329]; FANCI (DIP) [PMID 24005329]; FILIP1 (IntAct/BioGRID) [PMID 30021884]; FPR1 (BioGRID) [PMID 33961781]; GEMIN4 (IntAct/BioGRID) [PMID 32296183].
RAD51D interacts with H2BC9 (IntAct/BioGRID) [PMID 30021884]; H3-4 (IntAct/BioGRID) [PMID 30021884]; HELQ (IntAct/DIP/BioGRID) [PMID 24005329]; HNRNPH1 (BioGRID) [PMID 26760575]; HSF2BP (IntAct/BioGRID) [PMID 32296183]; HUWE1 (IntAct/BioGRID) [PMID 26496610]; ICAM1 (IntAct/BioGRID) [PMID 34591612]; ICMT (IntAct/BioGRID) [PMID 28514442, 33961781]; IHO1 (IntAct/BioGRID) [PMID 25910212, 32296183]; IKZF1 (IntAct/BioGRID) [PMID 21516116, 25416956, 25910212, 31515488]; IKZF3 (IntAct/BioGRID) [PMID 25416956, 25910212, 30886144, 31515488, 32296183]; IPO8 (IntAct/BioGRID) [PMID 26496610]; KATNBL1 (IntAct/BioGRID) [PMID 32296183]; KIFC3 (IntAct/BioGRID) [PMID 25416956, 25910212, 31515488, 32296183]; KRT15 (IntAct/BioGRID) [PMID 25416956, 25910212, 31515488]; LAGE3 (BioGRID) [PMID 33961781]; LIMS1 (IntAct/BioGRID) [PMID 32296183]; LINC02875 (BioGRID) [PMID 33961781]; LNX1 (IntAct/BioGRID) [PMID 25416956, 25910212]; LZTS2 (IntAct/BioGRID) [PMID 25416956, 25910212, 32296183]; MAPK8IP3 (IntAct/BioGRID) [PMID 32296183]; MCU (IntAct/BioGRID) [PMID 34591612]; MEOX2 (BioGRID) [PMID 32296183]; MKS1 (IntAct/BioGRID) [PMID 28514442]; MOV10 (BioGRID) [PMID 22658674].
RAD51D interacts with NDUFA4 (BioGRID) [PMID 33961781]; NDUFAF5 (IntAct/BioGRID) [PMID 26186194, 28514442, 33961781]; NFKBID (IntAct/BioGRID) [PMID 32296183]; NUP188 (IntAct/BioGRID) [PMID 34591612]; NXF1 (BioGRID) [PMID 22658674]; PDPR (BioGRID) [PMID 33961781]; PICK1 (IntAct/BioGRID) [PMID 32296183]; PNMA1 (IntAct/BioGRID) [PMID 32296183]; PNPLA6 (IntAct/BioGRID) [PMID 34591612]; POLDIP3 (BioGRID) [PMID 32296183]; PPP1R8 (BioGRID) [PMID 33961781]; PRDM14 (IntAct/BioGRID) [PMID 25416956]; PRDM6 (IntAct/BioGRID) [PMID 32296183]; RAD51 (BioGRID/HPRD) [PMID 15065660, 16395335]; RAD51B (IntAct/DIP/BioGRID/HPRD) [PMID 11744692, 11751635, 11842113, 16395335, 24005329, 33961781 and 1 more]; RAD51C (IntAct/DIP/BioGRID/HPRD) [PMID 10749867, 11744692, 11751635, 11842112, 11842113, 16395335 and 4 more]; RADIL (IntAct/BioGRID) [PMID 17353931]; RBM48 (IntAct/BioGRID) [PMID 32296183]; REL (IntAct/BioGRID) [PMID 32296183]; RHOU (BioGRID) [PMID 26598620]; RNF138 (BioGRID) [PMID 27161866, 27195665]; RPA1 (DIP) [PMID 24005329]; S100A6 (BioGRID) [PMID 33961781]; SFPQ (BioGRID) [PMID 20813759]; SLC25A12 (IntAct/BioGRID) [PMID 34591612].
RAD51D interacts with SLC25A13 (IntAct/BioGRID) [PMID 34591612]; SORBS3 (IntAct/BioGRID) [PMID 32296183]; SPATC1L (IntAct/BioGRID) [PMID 32296183]; SPTBN4 (IntAct/BioGRID) [PMID 30021884]; SQOR (IntAct/BioGRID) [PMID 34591612]; STX11 (IntAct/BioGRID) [PMID 32296183]; SWSAP1 (IntAct/BioGRID) [PMID 21965664]; TAP2 (IntAct/BioGRID) [PMID 34591612]; TCF4 (IntAct/BioGRID) [PMID 32296183]; TEPSIN (IntAct/BioGRID) [PMID 32296183]; TLE5 (IntAct/BioGRID) [PMID 32296183]; TOMM22 (IntAct/BioGRID) [PMID 28514442, 33961781]; TRIM14 (IntAct/BioGRID) [PMID 32296183]; TTC23 (IntAct/BioGRID) [PMID 32296183]; UBB (BioGRID) [PMID 33961781]; VPS9D1 (IntAct/BioGRID) [PMID 32296183]; WDR19 (IntAct/BioGRID) [PMID 28514442]; XRCC2 (IntAct/DIP/BioGRID/HPRD) [PMID 10749867, 10871607, 11751635, 11834724, 11842113, 12975363 and 17 more]; XRCC3 (HPRD) [PMID 11744692]; ZBTB42 (IntAct/BioGRID) [PMID 32296183]; ZC2HC1C (IntAct/BioGRID) [PMID 32296183]; ZNF343 (IntAct/BioGRID) [PMID 32296183]; ZNF774 (IntAct/BioGRID) [PMID 32296183]; ZSWIM7 (IntAct/BioGRID/HPRD) [PMID 16710300, 21965664].
RAD51D is in a complex with BLM (CORUM) [PMID 12975363]; RAD51B (IntAct/CORUM) [PMID 11744692, 11751635, 11842113, 14681455, 15141025, 23149936 and 2 more]; RAD51C (IntAct/CORUM) [PMID 11744692, 11751635, 11842113, 14681455, 15141025, 23149936 and 2 more]; XRCC2 (IntAct/CORUM) [PMID 10871607, 11744692, 11751635, 11842113, 12975363, 14681455 and 4 more]; XRCC3 (CORUM) [PMID 11744692].